ISG15-protein conjugation
Sus scrofa, Gene Ontology annotations

The covalent addition to a protein of ISG15, a ubiquitin-like protein.

Identifier: GO:0032020
Parent terms: is a protein modification by small protein conjugation
Aspect: biological process
Evidence codes: IBA biological aspect of ancestor; IEA electronic annotation

Genes annotated directly: involved in, IBA; IEA (6):
HERC5, ISG15, UBA7, UBE2L6, UBE2E1, UBE2E2
